Organism: Homo sapiens
Source: Enrichr library Virus-Host PPI P-HIPSTer 2020
Set type: human proteins that interact, or are predicted to interact, with a virus or viral protein
Resource: http://phipster.org/

Genes (16):
- APP (amyloid beta precursor protein)
- EP300 (EP300 lysine acetyltransferase)
- GRB2 (growth factor receptor bound protein 2)
- RAD23B (RAD23 nucleotide excision repair protein B)
- SFN (stratifin)
- SRC (SRC proto-oncogene, non-receptor tyrosine kinase)
- STAT1 (signal transducer and activator of transcription 1)
- STAT3 (signal transducer and activator of transcription 3)
- UBC (ubiquitin C)
- UBD (ubiquitin like modifier D)
- YWHAB (tyrosine 3-monooxygenase/tryptophan 5-monooxygenase activation protein beta)
- YWHAE (tyrosine 3-monooxygenase/tryptophan 5-monooxygenase activation protein epsilon)
- YWHAG (tyrosine 3-monooxygenase/tryptophan 5-monooxygenase activation protein gamma)
- YWHAH (tyrosine 3-monooxygenase/tryptophan 5-monooxygenase activation protein eta)
- YWHAQ (tyrosine 3-monooxygenase/tryptophan 5-monooxygenase activation protein theta)
- YWHAZ (tyrosine 3-monooxygenase/tryptophan 5-monooxygenase activation protein zeta)

Gene list: West Nile virus lineage 1 membrane glycoprotein M (gene: flavivirus polyprotein)
